Compounds and their targets, Probes & Drugs
Organism: Homo sapiens

PD138484: EGFR (covalent; biochemical pActivity 6.5; cellular pActivity 6.5)
PD135879: EGFR (covalent; biochemical pActivity 6.6); ERBB2 (covalent; biochemical pActivity 6.49)
PD136005: EGFR (covalent; biochemical pActivity 6.61); ERBB2 (covalent; biochemical pActivity 6.39)
PD137598: EGFR (covalent; biochemical pActivity 6.62)
PD136036: EGFR (covalent; biochemical pActivity 6.62); ERBB2 (covalent; biochemical pActivity 5.93)
PD136687: EGFR (covalent; biochemical pActivity 6.63)
PD135733: EGFR (covalent; biochemical pActivity 6.65); ERBB2 (covalent; biochemical pActivity 6.61)
PD136014: EGFR (covalent; biochemical pActivity 6.66); ERBB2 (covalent; biochemical pActivity 6.77)
PD137650: EGFR (covalent; biochemical pActivity 6.66); MKK7 (covalent; biochemical pActivity 6.51)
PD137600: EGFR (covalent; biochemical pActivity 6.66; cellular pActivity 6.66)
PD135047: EGFR (covalent; biochemical pActivity 6.67); ERBB2 (covalent; biochemical pActivity 5.38)
PD135699: EGFR (covalent; biochemical pActivity 6.67); ERBB2 (covalent; biochemical pActivity 7.13)
PD137097: EGFR (covalent; biochemical pActivity 6.67; cellular pActivity 6.55)
PD136670: EGFR (covalent; biochemical pActivity 6.69)
PD135046: EGFR (covalent; biochemical pActivity 6.69); ERBB2 (covalent; biochemical pActivity 5.55)
PD136114: EGFR (covalent; biochemical pActivity 6.7)
PD136915: EGFR (covalent; biochemical pActivity 6.71)
PD135040: EGFR (covalent; biochemical pActivity 6.71); ERBB2 (covalent; biochemical pActivity 5.53)
PD137597: EGFR (covalent; biochemical pActivity 6.72)
PD137603: EGFR (covalent; biochemical pActivity 6.72; cellular pActivity 6.1)
PD168228: EGFR (covalent; biochemical pActivity 6.73); ERBB2 (cellular pActivity 6.73)
PD135732: EGFR (covalent; biochemical pActivity 6.73); ERBB2 (covalent; biochemical pActivity 6.44)
PD138739: EGFR (covalent; biochemical pActivity 6.73; cellular pActivity 6.73)
PD137197: EGFR (covalent; biochemical pActivity 6.74)
PD136751: EGFR (covalent; biochemical pActivity 6.74); ERBB2 (covalent; biochemical pActivity 8.72)
PF-06422899: EGFR (covalent; biochemical pActivity 6.76; cellular pActivity 7.82); ERBB2 (cellular pActivity 7.26)
PD136899: EGFR (covalent; biochemical pActivity 6.78)
PD235250: EGFR (covalent; biochemical pActivity 6.78; cellular pActivity 6.78)
PD137186: EGFR (covalent; biochemical pActivity 6.79)
PD235249: EGFR (covalent; biochemical pActivity 6.79; cellular pActivity 6.79)
PD136118: EGFR (covalent; biochemical pActivity 6.82)
PD136029: EGFR (covalent; biochemical pActivity 6.82); ERBB2 (covalent; biochemical pActivity 6.77)
PD139291: EGFR (covalent; biochemical pActivity 6.82; cellular pActivity 6.82)
PD135864: EGFR (covalent; biochemical pActivity 6.82; cellular pActivity 6.82); ERBB2 (covalent; biochemical pActivity 5.91)
PD136871: EGFR (covalent; biochemical pActivity 6.83)
PD137123: EGFR (covalent; biochemical pActivity 6.83; cellular pActivity 7.18); ERBB2 (covalent; biochemical pActivity 6.38; cellular pActivity 6.38); ERBB4 (covalent; biochemical pActivity 7.89; cellular pActivity 7.89)
PD136669: EGFR (covalent; biochemical pActivity 6.84)
PD168207: EGFR (covalent; biochemical pActivity 6.84); ERBB2 (cellular pActivity 6.84)
PD137599: EGFR (covalent; biochemical pActivity 6.84; cellular pActivity 5.5)
PD137609: EGFR (covalent; biochemical pActivity 6.84; cellular pActivity 6.07)
